Gene set: PMC9296062-Table 1.XLSX-down T274 Vs Control-Unnamed 12
Species: Homo sapiens
Database: Enrichr library Rummagene signatures
Study: PMC9296062
Set type: gene sets mined from supplementary tables of open-access papers
Resource: https://rummagene.com/

Labelled down (634):
AAK1, AASDH, ABR, ACAP2, ACOX1, ACTR1B, ADA, ADAMTS6, ADARB1, ADAT1, ADD3, AEBP2, AFF4, AGO2, AGPAT5, AGTPBP1, AHI1, AHNAK, AHNAK2, AKIRIN1, AKNAD1, ALDH3A2, ANKLE2, ANKRD11, ANKRD27,
ANXA6, AP3S1, APBB1IP, APEX1, ARAP1, ARHGAP12, ARHGAP21, ARHGAP26, ARHGEF12, ARID4A, ARPC2, ARPP21, ASAP1, ASAP2, ASH2L, ASPH, ASPHD1, ASXL1, ATP23, ATP5F1C, ATXN7, AXIN1, BABAM1, BANP, BAX,
BAZ1A, BAZ1B, BBX, BCAR3, BCKDHA, BFAR, BICD2, BORCS8-MEF2B, BPTF, BRAF, BRD4, BRF2, BUD23, C2CD2, CACNA2D1, CACTIN, CAMLG, CAPNS1, CAPZA1, CCDC9, CCM2, CCNF, CCNYL1, CCNYL2, CCNYL3,
CCSER2, CCZ1, CCZ1B, CD164, CD99L2, CDC27, CDK14, CDK17, CDK19, CDYL, CDYL2, CENPO, CEP83, CFLAR, CGAS, CHD9, CLEC16A, CLEC2D, CLIP2, CNBP, CNN2, CNOT6, CNOT6L, CNPY3, CNST,
COG2, COL5A1, COP1, COQ2, CORO1C, CORO2B, CPNE8, CRAMP1, CREBBP, CRKL, CSF2RA, CSGALNACT2, CSPP1, CTBP1, CTBP2, CTDP1, CTSL, CTSV, CUX1, CUX2, CYP20A1, DAP3, DCAF8, DCTN3, DDX17,
DDX42, DDX55, DEF6, DENND1A, DENND3, DENND4A, DENND5A, DGKD, DHPS, DHRS3, DHTKD1, DLG5, DMAC2, DNAJB12, DNAJB6, DNAJC11, DNAJC5, DOCK1, DOCK11, DOP1B, DOT1L, DUS2, DUSP22, DYNC2I1, DYRK1A,
EIF2S2, EIF4E3, EIF4ENIF1, ELF1, ELMOD3, ENGASE, ERCC6, ERGIC3, ESCO1, ESYT2, ETS1, EXOC6B, EXOSC1, EXOSC10, FABP6, FADS1, FADS2, FAM114A2, FAM120A, FAM13B, FAM171B, FAM193B, FAM53B, FANCL, FBXL13,
FBXL18, FBXL20, FBXO7, FBXO9, FBXW4, FCHO2, FGGY, FIP1L1, FKBP5, FKBP8, FNBP1, FNDC3B, FNIP1, FNTA, FRAS1, FRMPD3, FSTL1, FUT8, GAB3, GABRB3, GAPDH, GFPT2, GGA3, GLG1, GLT1D1,
GNAI2, GNAQ, GNB1, GNL3, GOLPH3, GON4L, GPX1, GRHL1, GRHPR, GRK5, GSE1, GSK3B, GSR, GTF2IRD2, GTF2IRD2B, GUSB, H1-2, H4C1, H4C11, H4C12, H4C13, H4C14, H4C15, H4C16, H4C2,
H4C3, H4C4, H4C5, H4C6, H4C8, H4C9, HABP4, HADHB, HAGH, HCLS1, HDAC4, HDAC5, HDAC6, HELQ, HERC1, HERPUD2, HIVEP3, HNRNPA1, HNRNPA1L2, HNRNPA1L3, HNRNPC, HNRNPCL1, HNRNPCL2, HNRNPCL4, HOOK2,
HOOK3, HP1BP3, HSPA4, HSPB6, HSPG2, HTT, HYCC2, IFI30, IFNGR2, IKZF1, ILRUN, IMMP1L, INCENP, INTS4, IPCEF1, ITGA3, ITGAL, JCAD, KDM1A, KDM1B, KDM4B, KDM8, KIF15, KLHDC10, KLHL8,
KMT2C, KPNB1, KRABD5, KRT5, KRT7, KRT8, LIMK1, LIN52, LPP, LRBA, LRCH1, LRCH3, LRP6, LRR1, LSM14A, LYN, LYRM7, LZIC, MACROH2A2, MANBA, MAP2K4, MAP3K1, MAP3K15, MAP3K4, MAP3K5,
MARK3, MARK4, MBNL1, MBOAT2, MCC, MCCC1, MCM7, MCTP1, MCTP2, MDGA1, MDM4, MED13L, MEF2B, METRNL, METTL3, MFSD2A, MGAT5, MIB1, MID2, MINDY3, MLLT6, MLYCD, MRPS35, MT-ND5, MTCH2,
MTMR3, MVB12B, MYH9, MYL9, MYO1F, MYO9A, MYO9B, NAA38, NADK2, NAIP, NARS1, NCAPD3, NCOR2, NDUFA10, NDUFS8, NEK4, NFAM1, NFASC, NFATC3, NFIC, NHSL1, NOMO1, NOMO2, NOMO3, NOX4,
NPAS2, NRDC, NRIP1, NSD2, NUDC, NUDT4, NUP42, NUP54, NUP98, OGG1, OSBPL2, OSBPL5, PABPC1, PABPC3, PAFAH1B2, PALD1, PAN3, PARN, PARP4, PAX3, PCBP2, PCMT1, PCSK6, PDAP1, PDE3B,
PDPN, PEX26, PFKFB4, PFKP, PGPEP1, PHC3, PHF20, PHF7, PI4KB, PICALM, PINLYP, PITPNB, PLCG2, PLEKHA2, PLEKHM1, PLXNC1, POFUT3, POLR2A, POLR3C, POM121, POM121B, POM121C, PPFIA1, PPIA, PPM1B,
PPP1R12A, PPP2R3B, PPP4R1, PPP4R3B, PRDM2, PRELID2, PRKDC, PROSER3, PRPF3, PRR5L, PRRC2B, PSEN1, PTER, PTGES3, PTPN12, PTPN22, PTPRA, PTPRF, PUM1, PUM2, QTMAN, RAB2A, RAB5A, RAB7A, RAD23B,
RALBP1, RALY, RAN, RASGRP1, RBM26, RELL1, RERE, RGS12, RHBDD1, RHEB, RHOT1, RICTOR, RILPL1, RIPK1, RMDN3, RNF10, RNF19B, RNF213, RNF216, RNF217, RNF4, RNPEP, ROBO2, ROR2, RPL13,
RPL17, RPL37A, RPL37AP8, RPL5, RPLP0, RPLP0P6, RPS6, RPS9, RREB1, RRP12, RSRP1, RTEL1, SACK1D, SALL4, SAMM50, SBNO2, SCHIP1, SCLT1, SCRIB, SDF4, SDHAF2, SEC11A, SEC22A, SEC31A, SELENOK,
SELL, SEMA4B, SEMA4G, SERGEF, SERPINB5, SETD2, SETD3, SHC3, SIPA1L1, SKA3, SLC15A4, SLC45A4, SLC9D1, SLTM, SMAD7, SMAGP, SMARCC1, SMARCC2, SMG1, SMG5, SMN1, SMN2, SMO, SNRPN, SNTG2,
SNURF, SNX1, SNX29, SNX29P2, SP100, SPECC1L, SPG21, SPI1, SRBD1, SRSF4, SSH2, ST13, ST13P4, ST13P5, ST3GAL3, STAT5B, STAU2, STK38, STK40, STX1A, STX6, STXBP5, SUCLG2, SUMF1, SUMO2,
SUPT5H, SUSD1, SUZ12, SVEP1, SYMPK, SYT15, SYT15B, TALDO1, TANGO6, TAOK3, TASP1, TBC1D1, TBC1D14, TBCD, TBP, TC2N, TCERG1L, TCOF1, TDRD3, TEP1, TERF2, TGOLN2, TIMMDC1, TLE4, TLK1,
TLK2, TLR5, TMED2, TMED4, TMEM131L, TMEM50A, TMEM71, TNK2, TOM1L1, TOM1L2, TOX2, TPM4, TPST2, TPTE, TPTE2, TRIM25, TRIM28, TRIM35, TRIM6, TRMT2B, TSLIG1, TSLIG3A, TSN, TTC38, TTC39C,
TUBD1, TUBGCP5, TUT7, UBA1, UBA2, UBAP2, UBE2G1, UBE2H, UBE2K, UBE3A, UBR5, UBXN7, UCK2, UGCG, UIMC1, UNC13D, URB1, USP10, USP25, UST, UTP18, VAMP3, VAPB, VMP1, VPS18,
WASHC2A, WASHC2C, WDFY1, WDR20, WDR37, WIPF2, WWP2, WWTR1, XPO1, XRN2, YBX3, YLPM1, YPEL2, YY1AP1, ZC3HC1, ZFAND6, ZFP57, ZFR, ZKSCAN1, ZMYND11, ZNF142, ZNF148, ZNF212, ZNF236, ZNF267,
ZNF394, ZNF423, ZNF609, ZNF652, ZNF670, ZNF836, ZNF841, ZYG11B, ZZEF1
